Relations of Homo sapiens FAAH in curated interaction databases, through Pathway Commons

FAAH interacts with ATF2 (BIND) [PMID 15546613]; ATP2A3 (BioGRID) [PMID 33961781]; C3orf52 (BioGRID) [PMID 33961781]; CXCR2 (IntAct) [PMID 26617989]; CYP19A1 (BioGRID) [PMID 33961781]; DCPS (BioGRID) [PMID 29478914]; E2F1 (BIND) [PMID 11799066, 11799067, 15706352, 15731768]; E2F2 (BIND) [PMID 15706352]; E2F3 (BIND) [PMID 15706352]; E2F4 (BIND) [PMID 11799066, 11799067, 15525513, 15706352, 15782160, 15861133]; EGR2 (BIND) [PMID 11909874]; EGR3 (BIND) [PMID 11909874]; FOXM1 (BIND) [PMID 15654331]; GPR182 (BioGRID) [PMID 33961781]; JARID2 (BIND) [PMID 15542826]; JUN (BIND) [PMID 15546613]; KDM5A (BIND) [PMID 15949438]; MBD1 (BIND) [PMID 14633992]; MECP2 (BIND) [PMID 14633992]; MED6 (BIND) [PMID 15808511]; MME (IntAct/BioGRID) [PMID 17342744]; NOTCH2NLA (IntAct/BioGRID) [PMID 25416956]; PARP1 (BIND) [PMID 15808511]; PIGH (BioGRID) [PMID 33961781]; POLR2A (BIND) [PMID 15899964].
FAAH interacts with PXN (BIND) [PMID 15163412]; RB1 (BIND) [PMID 15949438]; RBL2 (BIND) [PMID 15525513, 15861133]; RHOBTB1 (BIND) [PMID 15949438]; SLC39A4 (BioGRID) [PMID 33961781]; SMARCA4 (BIND) [PMID 15780937]; TAF1 (BIND) [PMID 15899964, 15988478]; THRA (BIND) [PMID 15808511]; ZBTB33 (BIND) [PMID 15543138]; ZDHHC12 (BioGRID) [PMID 33961781].